# ZNF766 (zinc finger protein 766)

Organism: Homo sapiens
Source: ChEA3 tissue library, adipose
Content: genes co-expressed with the factor in samples of this tissue

Co-expressed genes (300):
ZNF844, ZNF382, PAAF1, ZNF44, LINC02210, CHRNA7, TPM3P9, ZNF519, RNF115, GNRHR2, HELB, RYR3, SFXN2, ZNF554, OLA1P3, KIF6, ATAD3C, CTD-2311M21.2, USP8, SLC35E3, ZNF273, CA5A, DPPA4, ZNF665, TESPA1,
ZC3H8, ATXN3, UTS2B, ZNF419, FAM241A, TBC1D32, BMPR1A, TSPAN10, MORN3, ZNF774, RP11-153M7.3, SLC44A3-AS1, CFAP92, MRPS17P1, ZBTB8A, CEP89, LRRC74B, RP11-10O17.1, SLC26A8, KLHL33, RPS6KA5, FAM47E, TEX9, SLC28A2, SVOP,
MCM8, FSIP2, SH2D3A, CHRNB4, ZNF791, NME7, OPHN1, CYP4F8, C4orf36, ZKSCAN3, AL023806.1, FAR2P1, MORC4, MYT1L, CTD-2521M24.4, ANKRD36BP2, OPRD1, WDPCP, MACROD2, CYSLTR1, ZNF620, KPNA5, IYD, PARP15, ZNF585B,
CATSPER2, ABHD12B, FTO, ZCCHC8, SLC27A5, CCDC125, ZNF470, RP5-1000K24.2, C17orf75, ZNF556, PGM5P2, SULT1B1, SFTPB, ORC4, C12orf76, DCDC1, UNC80, OR7D2, CEACAM22P, LRAT, NBPF9, MAB21L3, FRK, CDKL5, TMEM212,
ACBD7, ZNF566, ASTN2, SPIB, ZNF321P, RNFT2, ZNF674, ZNF713, ODF2L, MDS2, ATP9B, RP11-624J6.2, LINC02898, CFAP54, RP11-526A4.1, CFAP251, MCF2L2, MIPOL1, DNAL1, HTN1, SPIRE2, TMEM182, AC156455.2, ADGRF1, RP11-169L17.3,
KIAA2012, RASEF, OR7E94P, POU2AF1, RPAP2, ZNF253, MAS1, PACRGL, CFAP74, LRRK1, ZNF490, PXYLP1, HHLA1, CCDC150, GPR82, CYB5R5, TMEM45A, LRRC57, ZNF891, CHST6, ASB3, RP11-231P20.2, PCDH11X, RP11-586D19.1, ADAMTSL3,
ALOX12P2, FAM228B, CFAP97D1, KCNJ6, DUOX1, TAB3, SHISA9, KCNA7, TBC1D8B, NOS1, NEDD4, L2HGDH, ZNF793, HYKK, HRG, CYP2B6, GYG2P1, CRX, HAMP, SGSM1, FAM227A, MTCO1P1, SKINT1L, HHLA2, GSG1,
SPEF2, BLOC1S6, RGPD8, ZC3H11D, TCF23, ZNF675, XKR9, DNAAF4, AL354828.1, SLC6A20, SFT2D2, ZNF716, NPAP1, LIN28A, ADAM3A, SCGB3A2, KIAA1328, KYNU, NCMAP, PCDH11Y, ZNF765, STK33, RHBG, IDO2, SLCO1A2,
AGBL1, GABRP, AK9, SPC25, NIBAN3, FUT3, RP11-455G16.1, SULT2A1, HYDIN, LRRD1, DPY19L2P2, CALB1, GABRG3, CYP3A5, MROH7, HERC2P8, KLK10, HERC2P5, HMGB1P39, LPAL2, ZNF431, GABRB3, SLC19A4P, RP11-566K19.12, HTN3,
SV2C, PCDHA9, LRTOMT, RIMS2, SRGAP3, STMND1, ZNF670-ZNF695, CATSPERG, LRP2BP, CTB-134H23.3, AP005901.1, DDX18, ELOCP33, GLB1L3, TERB1, ZC3H12D, RP5-1063M23.3, RP11-849H4.2, BCL2L15, DENND2C, AL356289.1, ATP10B, TNFRSF9, CLNK, INTU,
OR4A14P, C13orf42, EPB41L4A, GADL1, KIR3DX1, TNR, GABPB2, C5AR2, PCSK5, NOS2P3, REXO1L1P, PTGES3L, PSG2, RNF168, ZNF583, TMEM116, ARHGEF9, ABCB5, ADGRD2, C15orf40, MOBP, ERICH3, SLC13A5, CCDC122, CTCFL,
GABRB2, CDC20B, HAP1, REL, RP11-240B13.2, ANXA13, FGF23, RP11-153I24.5, ZNF347, SLC9A4, TMEM266, PRR19, PDE6A, PATE4, MAST1, AC110926.4, DAND5, P2RX5-TAX1BP3, PPP2R2B, RP11-58E21.1, CCDC30, WIPF2, LYPD5, ABCC9, CERS5
